GO term: positive regulation of CD8-positive, alpha-beta cytotoxic T cell extravasation
Species: Canis lupus familiaris
Database: Gene Ontology annotations
Description: Any process that activates or increases the frequency, rate or extent of CD8-positive, alpha-beta cytotoxic T cell extravasation.
Identifier: GO:2000454
Parent terms: is a positive regulation of CD8-positive, alpha-beta T cell extravasation; is a regulation of CD8-positive, alpha-beta cytotoxic T cell extravasation
Regulates: positively regulates CD8-positive, alpha-beta cytotoxic T cell extravasation
Aspect: biological process
Evidence codes: IEA electronic annotation

Genes annotated directly (1):
- FADD (Fas associated via death domain): involved in, IEA
